opioid peptide activity
Canis lupus familiaris, Gene Ontology annotations

Naturally occurring peptide that is an opioid (any non-alkaloid having an opiate-like effect that can be reversed by naloxone or other recognized morphine antagonist). These include Leu- and Met-enkephalin, dynorphin and neoendorphin, alpha, beta, gamma and delta endorphins formed from beta-lipotropin, various pronase-resistant peptides such as beta casamorphin, and other peptides whose opiate-like action seems to be indirect.

Identifier: GO:0001515
Parent terms: is a receptor ligand activity
Aspect: molecular function
Evidence codes: IBA biological aspect of ancestor; IEA electronic annotation

Genes annotated directly (4):
- CDC42EP2 (CDC42 effector protein 2): enables, IEA
- PDYN (prodynorphin): enables, IBA
- PENK (proenkephalin): enables, IBA
- PNOC (prepronociceptin): enables, IBA
